Organism: Danio rerio
Source: Alliance of Genome Resources disease annotations
Evidence codes: IEA electronic annotation

Associated genes (6):
- nras (NRAS proto-oncogene, GTPase): marker via orthology, IEA based on NRAS (Hsa)
- ccl38.1 (chemokine (C-C motif) ligand 38, duplicate 1): marker via orthology, IEA based on Ccl2 (Rno)
- vdra (vitamin D receptor a): marker via orthology, IEA based on VDR (Hsa)
- vdrb (vitamin D receptor b): marker via orthology, IEA based on VDR (Hsa)
- ccl38.6 (chemokine (C-C motif) ligand 38, duplicate 6): marker via orthology, IEA based on Ccl2 (Rno)
- ccl35.2 (chemokine (C-C motif) ligand 35, duplicate 2): marker via orthology, IEA based on Ccl2 (Rno)

Further genes annotated to more specific terms (18):
- abcb4 (ATP binding cassette subfamily B member 4)
- cftr (CF transmembrane conductance regulator)
- dcdc2b (doublecortin domain containing 2B)
- dnase1 (deoxyribonuclease I)
- gnrhr2 (gonadotropin releasing hormone receptor 2)
- krt18a.1 (keratin 18a, tandem duplicate 1)
- krt18a.2 (keratin 18a, tandem duplicate 2)
- krt18b (keratin 18b)
- mhc2d8.45b1 (major histocompatibility complex class II d8.45b1)
- mhc2dab (major histocompatibility complex class II DAB gene)
- mhc2dbb (major histocompatibility complex class II DBB gene)
- mhc2dcb (major histocompatibility complex class II DCB gene)
- mhc2dgb (major histocompatibility complex class II DGB gene)
- mir200b (microRNA 200b)
- tnfa (tumor necrosis factor a (TNF superfamily, member 2))
- tnfb (tumor necrosis factor b (TNF superfamily, member 2))
- vegfaa (vascular endothelial growth factor Aa)
- vegfab (vascular endothelial growth factor Ab)

Disease: cholangitis
A bile duct disease that is an inflammation of the bile duct.
Identifier: DOID:9446
Synonyms: cholangitides
Parent terms: is a bile duct disease
Child terms with annotated genes: sclerosing cholangitis (20)
